# PC(20:1(11Z)/24:1(15Z))

Organism: Homo sapiens
Source: Harmonizome dataset HMDB Metabolites of Enzymes
Set type: metabolite
Association: protein-metabolite associations by manual literature curation
Measurement: association by literature curation

Genes (77):
- ABCB4 (ATP binding cassette subfamily B member 4)
- APOA5 (apolipoprotein A5)
- ARFGAP1 (ARF GTPase activating protein 1)
- ATP10A (ATPase phospholipid transporting 10A (putative))
- ATP10B (ATPase phospholipid transporting 10B (putative))
- ATP10D (ATPase phospholipid transporting 10D (putative))
- ATP11A (ATPase phospholipid transporting 11A)
- ATP11B (ATPase phospholipid transporting 11B (putative))
- ATP11C (ATPase phospholipid transporting 11C (ATP11C blood group))
- ATP8A1 (ATPase phospholipid transporting 8A1)
- ATP8A2 (ATPase phospholipid transporting 8A2)
- ATP8B1 (ATPase phospholipid transporting 8B1)
- ATP8B2 (ATPase phospholipid transporting 8B2)
- ATP8B3 (ATPase phospholipid transporting 8B3)
- ATP8B4 (ATPase phospholipid transporting 8B4 (putative))
- ATP9A (ATPase phospholipid transporting 9A)
- BDH1 (3-hydroxybutyrate dehydrogenase 1)
- CEPT1 (choline/ethanolamine phosphotransferase 1)
- CHKA (choline kinase alpha)
- CHPT1 (choline phosphotransferase 1)
- CLC (Charcot-Leyden crystal galectin)
- LCAT (lecithin-cholesterol acyltransferase)
- LPCAT1 (lysophosphatidylcholine acyltransferase 1)
- LPCAT2 (lysophosphatidylcholine acyltransferase 2)
- LPCAT3 (lysophosphatidylcholine acyltransferase 3)
- LRAT (lecithin retinol acyltransferase)
- LYPLA1 (lysophospholipase 1)
- LYPLA2 (lysophospholipase 2)
- MOGAT2 (monoacylglycerol O-acyltransferase 2)
- PCTP (phosphatidylcholine transfer protein)
- PCYT1A (phosphate cytidylyltransferase 1A, choline)
- PCYT1B (phosphate cytidylyltransferase 1B, choline)
- PEBP1 (phosphatidylethanolamine binding protein 1)
- PEBP4 (phosphatidylethanolamine binding protein 4)
- PEMT (phosphatidylethanolamine N-methyltransferase)
- PITPNA (phosphatidylinositol transfer protein alpha)
- PITPNB (phosphatidylinositol transfer protein beta)
- PITPNM1 (phosphatidylinositol transfer protein membrane associated 1)
- PITPNM2 (phosphatidylinositol transfer protein membrane associated 2)
- PITPNM3 (PITPNM family member 3)
- PLA2G10 (phospholipase A2 group X)
- PLA2G12A (phospholipase A2 group XIIA)
- PLA2G12B (phospholipase A2 group XIIB)
- PLA2G15 (phospholipase A2 group XV)
- PLA2G1B (phospholipase A2 group IB)
- PLA2G2A (phospholipase A2 group IIA)
- PLA2G2C (phospholipase A2 group IIC)
- PLA2G2D (phospholipase A2 group IID)
- PLA2G2E (phospholipase A2 group IIE)
- PLA2G2F (phospholipase A2 group IIF)
- PLA2G3 (phospholipase A2 group III)
- PLA2G4A (phospholipase A2 group IVA)
- PLA2G4B (phospholipase A2 group IVB)
- PLA2G4C (phospholipase A2 group IVC)
- PLA2G4D (phospholipase A2 group IVD)
- PLA2G4E (phospholipase A2 group IVE)
- PLA2G4F (phospholipase A2 group IVF)
- PLA2G5 (phospholipase A2 group V)
- PLA2G6 (phospholipase A2 group VI)
- PLB1 (phospholipase B1)
- PLCD3 (phospholipase C delta 3)
- PLD1 (phospholipase D1)
- PLD2 (phospholipase D2)
- PLD3 (phospholipase D family member 3)
- PLD4 (phospholipase D family member 4)
- PLD6 (phospholipase D family member 6)
- PLSCR1 (phospholipid scramblase 1)
- PLSCR2 (phospholipid scramblase 2)
- PLSCR3 (phospholipid scramblase 3)
- PLSCR4 (phospholipid scramblase 4)
- PLSCR5 (phospholipid scramblase family member 5)
- PLTP (phospholipid transfer protein)
- PNPLA6 (patatin like domain 6, lysophospholipase)
- PTDSS1 (phosphatidylserine synthase 1)
- SCGB1A1 (secretoglobin family 1A member 1)
- SGMS1 (sphingomyelin synthase 1)
- SGMS2 (sphingomyelin synthase 2)

Link: http://www.hmdb.ca/metabolites/HMDB08323
